Organism: Homo sapiens
Source: GenCC gene-disease validity submissions

Genes (1):
- TPP1 (tripeptidyl peptidase 1): supportive (autosomal recessive, Orphanet) PMID:32412666 PMID:34733232

Disease: infantile neuronal ceroid lipofuscinosis 2
Identifier: MONDO:0979343
